SRF (serum response factor)
Homo sapiens, ChEA3 tissue library, lymphatic

Content: genes co-expressed with the factor in samples of this tissue

Co-expressed genes (300):
ZYX, VEGFB, CHMP4B, AEBP1, HSPB8, MIDN, ERF, C1QTNF1, MAPK3, EGR1, THBD, CCDC3, TEAD3, RND3, NPAS4, DVL3, TRIB1, ID4, PDLIM1, PNMA1, DNAJB5, KLF9, SYNDIG1, TPM2, HR,
EFEMP2, CRTAP, JPH2, NFATC4, MYC, AOC3, FSTL3, NFIL3, DOK5, NFE2L1, KLF4, PDLIM7, TENT5B, SORBS1, CRYAB, C11orf96, FSTL1, RHOQ, TP53INP2, FBLN2, MYOCD, BCL2L2, AQP1, NR4A1, RASL12,
CCN1, PLPP3, TGFB3, SOD3, DMPK, PPP2CB, ATP1A2, GASK1A, FILIP1L, TNMD, COL6A1, SOCS3, SYNPO, PI15, ACTG2, SLC26A10P, PDLIM3, MXRA8, KCNS2, CARM1, MYLK, TMEM47, FZD7, ITIH5, PRELP,
EMP1, PHYHIP, SMARCD3, RP11-481H12.1, SMOC2, NEXN, RRAS, MLLT1, MRAS, ADAM33, COL6A2, DBNDD2, TNXB, CSRP1, ADAMTS1, HPSE2, DEPP1, CSNK1E, FMOD, NFIX, MFAP4, TRPC4, CNN1, KCNH2, ADCY5,
SLIT3, ACKR1, SPEG, SPARCL1, KANK2, ABL1, PARM1, COL16A1, SFRP1, SKI, CASKIN2, DCAF12L2, SIN3B, PALLD, CPE, MYH11, PKD1P6, BAG6, LHFPL6, GAS6, TNPO2, ITGA7, NR4A3, TAMALIN, WIZ,
H1-9P, APOLD1, KCTD2, SLC1A7, PMP22, RXRG, DAB2IP, MEDAG, RING1, HMGCLL1, IRAG1, CHSY1, ANGPTL2, PNCK, SORBS3, PDLIM4, MAP6, MXRA7, DPT, CASQ2, MSRB3, RP11-309L24.6, RBPMS, LCN6, DDAH2,
CFD, RPRM, KCNK7, EDIL3, ARHGEF15, PRPF19, GPR17, PPP1R12B, LAPTM4A, KLF16, RCAN1, CLEC3B, CTIF, MT1A, ACKR3, BCAM, CD248, SSC5D, ZFAND5, DSTN, TMEM109, HTR7, GNB1, THRA, PPP1R12C,
RERG, TNS2, DES, TCEAL4, RIPPLY2, MT1M, SLMAP, DAB1, LTBP4, HSPB7, SCN4B, TIMP2, ITPKC, HEY2, HOXC12, CPXM2, OSR2, MFAP5, LTBP3, CTSK, ANGPTL1, CSDC2, NBL1, FIBCD1, MAOB,
HMCN2, PKD1P1, TPRG1L, TPM1, APCDD1, MYLKP1, ATF3, CXCL14, FERMT2, SCARA5, CCN3, MARVELD1, PLN, THBS4, RTL5, MEF2D, TMOD1, ADGRA2, MGP, GAS1, ACTA2, SCARA3, MINK1, LIMS2, CYTH2,
LAMP1, SBNO2, HSPB3, MMP28, TNFRSF10D, C1R, TMEM74, PCOLCE2, RRAD, MMP23A, SETD1A, CXCL2, EGR3, FHL2, CDC42EP2, MTCH1, SPSB1, NTN1, TLNRD1, JAM3, CDC42EP4, PODN, RP11-136C24.3, AKAP1, RBM24,
GADD45A, SOX15, TMEM35A, AC013461.1, FAM89B, LMOD1, EGFL8, FAM43B, CCL8, LUM, DPYSL3, RPE65, ECM2, NTRK3, TCEAL3, RAMP2, PHF13, S100A13, AGTR1, ZFAND3, SGCG, LMX1A, JUNB, PLAAT5, MMP23B,
RAB9B, PYGM, ASXL1, FOSL2, SLC25A25, DMRT3, IGFBP6, C1QTNF4, DLC1, PRRT4, ITGA8, OGN, HAPLN2, GSK3A, LEFTY2, LCNL1, CSRNP1, PLAC9, TGFB1I1, EDNRA, DLST, PRRC2A, MAPK11, PALM, KITLG
